axon development
Rattus norvegicus, Gene Ontology annotations

The progression of an axon over time. Covers axonogenesis (de novo generation of an axon) and axon regeneration (regrowth), as well as processes pertaining to the progression of the axon over time (fasciculation and defasciculation).

Identifier: GO:0061564
Parent terms: is a neuron projection development
Child terms with annotated genes: axonogenesis (389); axonal fasciculation (27); axon regeneration (36)
Aspect: biological process
Further genes annotated only to more specific terms: 411
Evidence codes: IBA biological aspect of ancestor; IDA direct assay; IEA electronic annotation; IEP expression pattern; IMP mutant phenotype; ISO sequence orthology; ISS sequence or structural similarity

Genes annotated directly (22):
- Ank3 (ankyrin 3): involved in, IMP PMID:27098687
- Cacna1c (calcium voltage-gated channel subunit alpha1 C): involved in, IEP PMID:22473424
- Camsap2 (calmodulin regulated spectrin-associated protein family, member 2): involved in, IMP PMID:24908486; IEA; ISO
- Dcc (DCC netrin 1 receptor): involved in, IEP PMID:22473424
- Dynlt1 (dynein light chain Tctex-type 1): involved in, IDA PMID:15992542
- Epb41l3 (erythrocyte membrane protein band 4.1-like 3): involved in, ISO
- Grm7 (glutamate metabotropic receptor 7): involved in, ISS; ISO
- Isl1 (ISL LIM homeobox 1): involved in, IEA
- Isl2 (ISL LIM homeobox 2): involved in, IEA
- Kcna1 (potassium voltage-gated channel subfamily A member 1): involved in, IEP PMID:22473424
- Kcnc4 (potassium voltage-gated channel subfamily C member 4): involved in, IEP PMID:22473424
- L1cam (L1 cell adhesion molecule): involved in, ISS; IEA; ISO
- Map7d2 (MAP7 domain containing 2): involved in, IMP PMID:30784582
- Mapk8ip3 (mitogen-activated protein kinase 8 interacting protein 3): involved in, IMP PMID:23576431; IMP PMID:25944905; ISO
- Mark2 (microtubule affinity regulating kinase 2): involved in, IMP (occurs in hippocampal neuron; results in development of axon; part of establishment or maintenance of cell polarity regulating cell shape) PMID:16717194
- Mgarp (mitochondria-localized glutamic acid-rich protein): involved in, ISO
- Nefh (neurofilament heavy chain): involved in, IBA; ISO
- Plp1 (proteolipid protein 1): acts upstream of or within, ISO | involved in, IBA
- Scn2a (sodium voltage-gated channel alpha subunit 2): involved in, IEP PMID:22473424
- Svbp (small vasohibin binding protein): involved in, ISS; ISO
- Vash2 (vasohibin 2): involved in, ISO
- Zpr1 (ZPR1 zinc finger): involved in, IEA; ISO

Genes annotated directly: involved in, IBA (14):
Atoh1, Bhlha15, Bhlhe22, Bhlhe23, Gpm6b, Neurod1, Neurod2, Neurod4, Neurog1, Neurog3, Olig1, Olig2, Olig3, Slc25a46

Genes annotated directly: acts upstream of or within, ISO (9):
- Ap5z1 (adaptor related protein complex 5 subunit zeta 1)
- Bex1 (brain expressed X-linked 1)
- Borcs5 (BLOC-1 related complex subunit 5)
- Borcs7 (BLOC-1 related complex subunit 7)
- Ddr1 (discoidin domain receptor tyrosine kinase 1)
- Pmp22 (peripheral myelin protein 22)
- Tbc1d24 (TBC1 domain family, member 24)
- Trim32 (tripartite motif-containing 32)
- Tspan2 (tetraspanin 2)
